Organism: Mus musculus
Source: MSigDB 2026.2.Mm, GO molecular function

Members (19):
Mre11a Nme1 Tatdn1 Polg Exd2 Pold1 Meiob Apex2 Pole Nme8 Trex2 Tatdn3 Trex1 Rad9a Isg20 Nme7 Rexo2 Nme5 Apex1

Set: GOMF_3_5_DNA_EXONUCLEASE_ACTIVITY
3'-5'-DNA exonuclease activity
Exact source: GO:0008296
